Gene set: Estrone
Species: Homo sapiens
Database: Harmonizome dataset HMDB Metabolites of Enzymes
Description: A 17-oxo steroid that is estra-1,3,5(10)-triene substituted by an hydroxy group at position 3 and an oxo group at position 17. (Chemical Entities of Biological Interest Ontology, CHEBI_17263)
Link: http://www.hmdb.ca/metabolites/HMDB00145
Set type: metabolite
Association: protein-metabolite associations by manual literature curation
Measurement: association by literature curation

Genes (58):
- CYP2A7 (cytochrome P450 family 2 subfamily A member 7)
- HSD17B7 (hydroxysteroid 17-beta dehydrogenase 7)
- SULT1E1 (sulfotransferase family 1E member 1)
- UGT2A1 (UDP glucuronosyltransferase family 2 member A1 complex locus)
- CYP4B1 (cytochrome P450 family 4 subfamily B member 1)
- UGT2B28 (UDP glucuronosyltransferase family 2 member B28)
- CYP19A1 (cytochrome P450 family 19 subfamily A member 1)
- ALB (albumin)
- HSD17B2 (hydroxysteroid 17-beta dehydrogenase 2)
- UGT1A8 (UDP glucuronosyltransferase family 1 member A8)
- HSD17B6 (hydroxysteroid 17-beta dehydrogenase 6)
- UGT1A3 (UDP glucuronosyltransferase family 1 member A3)
- CYP2C9 (cytochrome P450 family 2 subfamily C member 9)
- CYP1A2 (cytochrome P450 family 1 subfamily A member 2)
- UGT2B10 (UDP glucuronosyltransferase family 2 member B10)
- CYP2D6 (cytochrome P450 family 2 subfamily D member 6 (gene/pseudogene))
- CYP3A4 (cytochrome P450 family 3 subfamily A member 4)
- UGT2B7 (UDP glucuronosyltransferase family 2 member B7)
- ARSL (arylsulfatase L)
- CYP2F1 (cytochrome P450 family 2 subfamily F member 1)
- CYP2J2 (cytochrome P450 family 2 subfamily J member 2)
- CYP3A43 (cytochrome P450 family 3 subfamily A member 43)
- CYP2C8 (cytochrome P450 family 2 subfamily C member 8)
- UGT1A4 (UDP glucuronosyltransferase family 1 member A4)
- HSD17B8 (hydroxysteroid 17-beta dehydrogenase 8)
- HSD17B12 (hydroxysteroid 17-beta dehydrogenase 12)
- UGT2B11 (UDP glucuronosyltransferase family 2 member B11)
- CYP3A7 (cytochrome P450 family 3 subfamily A member 7)
- CYP2B6 (cytochrome P450 family 2 subfamily B member 6)
- CYP2A6 (cytochrome P450 family 2 subfamily A member 6)
- UGT1A6 (UDP glucuronosyltransferase family 1 member A6)
- UGT1A1 (UDP glucuronosyltransferase family 1 member A1)
- CYP1B1 (cytochrome P450 family 1 subfamily B member 1)
- SLCO1B1 (solute carrier organic anion transporter family member 1B1)
- CYP2S1 (cytochrome P450 family 2 subfamily S member 1)
- CYP3A5 (cytochrome P450 family 3 subfamily A member 5)
- STS (steroid sulfatase)
- UGT2B4 (UDP glucuronosyltransferase family 2 member B4)
- UGT2B15 (UDP glucuronosyltransferase family 2 member B15)
- UGT1A5 (UDP glucuronosyltransferase family 1 member A5)
- ARSD (arylsulfatase D)
- CYP2E1 (cytochrome P450 family 2 subfamily E member 1)
- CYP2A13 (cytochrome P450 family 2 subfamily A member 13)
- CYP2C18 (cytochrome P450 family 2 subfamily C member 18)
- CYP2C19 (cytochrome P450 family 2 subfamily C member 19)
- HSD17B1 (hydroxysteroid 17-beta dehydrogenase 1)
- UGT2B17 (UDP glucuronosyltransferase family 2 member B17)
- HSD17B11 (hydroxysteroid 17-beta dehydrogenase 11)
- UGT1A10 (UDP glucuronosyltransferase family 1 member A10)
- SHBG (sex hormone binding globulin)
- UGT1A9 (UDP glucuronosyltransferase family 1 member A9)
- CYP4Z1 (cytochrome P450 family 4 subfamily Z member 1)
- UGT2A3 (UDP glucuronosyltransferase family 2 member A3)
- UGT1A7 (UDP glucuronosyltransferase family 1 member A7)
- CYP1A1 (cytochrome P450 family 1 subfamily A member 1)
- SLC22A7 (solute carrier family 22 member 7)
- ESR1 (estrogen receptor 1)
- CYP4X1 (cytochrome P450 family 4 subfamily X member 1)
